# ZNF585B (zinc finger protein 585B)

Organism: Homo sapiens
Source: ChEA3 tissue library, cervix
Content: genes co-expressed with the factor in samples of this tissue

Co-expressed genes (300):
ZNF93, GUCY1B1, ARHGAP20, MICOS10-NBL1, ZNF582, ZNF433, SSH1, STEAP2, PCDHGA9, ABI1, NEK11, OSBPL8, UBE2D3, ERAP2, ZNF701, GALC, TCF7L1, DNAJB6, SIRPA, TMCC3, CHMP3, GM2A, PCDHGA6, PAOX, STK17B,
ZNF844, BMP3, HECA, ANTXR2, STAP2, MYEF2, ELF1, RP11-819M15.2, TXNL1, NHLH2, PRDM2, CMTM3, SMIM3, PGF, ZNF697, MAST4, PTPN12, MTMR6, ATP6V1D, ZHX2, RAC2, LPAR3, CERT1, NRP2, ZNF649,
ZNF681, TG, SINHCAFP2, ARRDC4, MORC3, CAMK2D, ITGA4, ETV6, ZNF354C, RAB3B, ZNF663P, STX7, FRMD4A, PCDHGC3, MMP1, HMGB1P20, SP100, EHD3, AKT3, CHMP2B, TRAF3IP2, ATP8B1, ELK3, TWSG1, HTR7,
RIN2, RPS4XP20, LRRFIP1P1, TACC1, PSEN1, LRIF1, RP11-133K1.1, DSE, USP38, RP3-403A15.5, ANXA1, INAVA, CCNI, GALNT4, RPS4XP7, CSGALNACT2, BMPR2, DZIP1, TMEM119, FMO4, RBM22P2, MMP14, RP11-75L1.2, RPL21P135, FDCSP,
GNAQ, B3GNT5, STAM2, RP11-851M3.1, HLA-DPA2, TAF13, ZFP36L1, INHBA, MTND2P12, PCDHGC5, NXPE3, ZSCAN23, RP11-630I5.1, PIP4K2A, NTM, CMTM6, PHF11, RP11-432F4.2, LRAT, BMP2K, RPS4XP22, RP3-347M6.1, TMPRSS12, FYTTD1, RP11-461G12.2,
ZBTB18, ETS1, CCNY, UBE2F, ZNF518B, PLA1A, CYYR1, NPM1P5, PDC, SOWAHA, EVC2, FLRT2, ZNF624, SPINT2, ENC1, NT5E, SMAD9, RAP2B, YWHAZP4, C6orf132, MMP8, SETP8, EDNRA, SLC31A2, ZNF516,
RPL21P43, AC006994.1, TMEM51, ZNF879, PCDHB6, ZBTB38, UBBP1, RNF152, EGFEM1P, MAP4K4, ZNF254, CASP6, NOS1, PCDHGB5, RP11-293D9.2, EIF2S2P3, PAQR3, SYPL1, MYRIP, M1AP, UCP1, RPL23P10, FUT9, RP11-488L18.1, RP11-640M9.4,
TMEM255B, CIR1P1, RCBTB2, S1PR1, AC111155.1, RPL7P45, SPOCD1, CICP19, SRSF10P1, UBTFL8, ADAM30, MRPL49P1, RP11-40H20.5, RPS3AP54, RP4-792G4.3, NPM1P52, SLFN13, AC007229.3, SRPX, MSANTD3, GADD45A, SIGLEC5, PALM2AKAP2, B3GALNT1, NRG3,
GALNT5, SNRPEP6, RP1-95L4.3, PPP2R5C, PRDM8, RP11-876N24.1, HBEGF, TOR1AIP1, PPID, MOB1B, MAP10, RPL23AP70, ARHGAP31, CTD-2349P21.1, ZNF542P, POLB, HAUS2, RPL21P28, PI4K2B, LILRA4, BCAP29, NEK1, CYB5A, RP11-681N23.1, UNC45B,
RPS26P28, PARP11, MOB4, TMBIM1, AC006994.3, RP11-15E18.5, SGCB, DKK1, EEF1DP1, SNAP23, SQOR, PDE4DIP, RP11-313J2.1, LAMP2, PROM2, CYB5R2, MTATP8P2, APOBEC3C, GOLGA6L7, RP4-785G19.2, ANKRD34B, TRAM1L1, NIFKP6, CTA-215D11.4, TNFRSF25,
RP11-214N15.5, RPL7P8, DKK3, ENTPD3, FOLH1, ACTR3, ZNF347, PCDHGA7, GRM7, RFFL, GPATCH11, ZFP28, PPP2R3C, RP11-667K14.8, DDX6, RPL23AP65, SRC, GRIP1, TBPL1, ZPLD1, FRMPD1, MTCO1P53, EMP1, CEP135, GSG1L,
VPS4B, RP11-400K9.1, GNA13, UFM1, ESM1, NSUN3, IFNAR1, CTD-2666L21.2, ELOVL4, TNRC6C, SNX18, CNIH1, PDLIM4, FNIP2, PKIA, AP005901.1, ARL4C, DUSP10, RNF183, TAB2, NFASC, PUS10, FAM133CP, FANCF, MAGEE1
